Gene set: wide intermamillary distance
Species: Homo sapiens
Database: Harmonizome dataset HPO Gene-Disease Associations
Description: A larger than usual distance between the left and right nipple. (Human Phenotype Ontology, HP_0006610)
Link: http://compbio.charite.de/hpoweb/showterm?id=HP:0006610
Set type: phenotype
Association: gene-phenotype associations by mapping disease genes to disease phenotypes
Measurement: association by data aggregation

Genes (28):
ABCD4, AMER1, ASXL1, B3GLCT, CBL, CHST3, CILK1, COX7B, CPT2, ERCC6, FRAS1, FREM2, GNPTAB, GRIP1, IBA57, KANSL1, KIFBP, MEGF8, OFD1, RAB40AL, RIPK4, SMS, SOS1, TFAP2A, TMCO1,
TP63, UBE2A, VTI1A
